GO term: MHC class II protein complex assembly
Species: Macaca mulatta
Database: Gene Ontology annotations
Description: The aggregation, arrangement and bonding together of a set of components to form an MHC class II protein complex.
Identifier: GO:0002399
Parent terms: is a MHC protein complex assembly
Child terms with annotated genes: peptide antigen assembly with MHC class II protein complex (12)
Aspect: biological process
Evidence codes: IEA electronic annotation

Genes annotated directly (1):
- MAMU-DMA (major histocompatibility complex, class II, DM alpha): involved in, IEA

Further genes annotated to more specific terms (11):
A0A5F8AH81 A0A5F8AMA2 A0A5F8ASX1 B2M F7DKI0 LOC114670534 MAMU-DOA MAMU-DPA Mamu-DPA1 MAMU-DRA MAMU-DRB1
